GO term: tRNA methyltransferase complex
Species: Rattus norvegicus
Database: Gene Ontology annotations
Description: A multimeric protein complex involved in the methylation of specific nucleotides in tRNA.
Identifier: GO:0043527
Parent terms: is a methyltransferase complex
Child terms with annotated genes: tRNA (m1A) methyltransferase complex (2); tRNA (m2G10) methyltransferase complex (1); tRNA (m7G46) methyltransferase complex (2)
Aspect: cellular component
Evidence codes: IBA biological aspect of ancestor; IEA electronic annotation; ISO sequence orthology

Genes annotated directly (3):
- Mettl1 (methyltransferase 1, tRNA methylguanosine): part of, IBA
- Trmt11 (tRNA methyltransferase 11): part of, IEA
- Wdr4 (WDR4 tRNA N7-guanosine methyltransferase non-catalytic subunit): part of, IBA; IEA; ISO

Genes annotated directly: part of, ISO (5):
- Hsd17b10 (hydroxysteroid (17-beta) dehydrogenase 10)
- Bud23 (BUD23, rRNA methyltransferase and ribosome maturation factor)
- Sars1 (seryl-tRNA synthetase 1)
- Alkbh8 (alkB homolog 8, tRNA methyltransferase)
- Trmt112 (tRNA methyltransferase activator subunit 11-2)

Genes annotated directly: part of, IEA; ISO (4):
- Thumpd3 (THUMP domain 3 tRNA guanosine methyltransferase)
- Mettl6 (methyltransferase 6, tRNA N3-cytidine)
- Thumpd2 (THUMP domain 2 tRNA and snRNA guanosine methyltransferase)
- Trmt10c (tRNA methyltransferase 10C, mitochondrial RNase P subunit)

Further genes annotated to more specific terms (2):
Trmt6, Trmt61a
